Organism: Macaca mulatta
Source: Gene Ontology annotations
Aspect: biological process
Evidence codes: IEA electronic annotation

Genes annotated directly (1):
- CHRD (chordin): involved in, IEA

Further genes annotated to more specific terms (6):
DLL1, RBPJ, PROX1, RARA, NR2F2, ACVR1

GO term: epithelial cell fate commitment
The process in which the developmental fate of a cell becomes restricted such that it will develop into an epithelial cell.
Identifier: GO:0072148
Parent terms: is a cell fate commitment; part of epithelial cell differentiation
Child terms with annotated genes: Sertoli cell fate commitment (1); endothelial cell fate commitment (5)
